Organism: Rattus norvegicus
Source: Gene Ontology annotations
Aspect: biological process
Evidence codes: IEP expression pattern; ISO sequence orthology

Genes annotated directly (5):
- Ctnnb1 (catenin beta 1): involved in, ISO
- Ndufs6 (NADH:ubiquinone oxidoreductase subunit S6): acts upstream of or within, ISO
- Abcg2 (ATP binding cassette subfamily G member 2): acts upstream of or within, ISO
- Krt18 (keratin 18): involved in, IEP PMID:18484094
- Mir346 (microRNA 346): involved in, ISO

GO term: mesenchymal stem cell differentiation
The process in which a relatively unspecialized cell acquires specialized features of a mesenchymal stem cell. A mesenchymal stem cell is a cell that retains the ability to divide and proliferate throughout life to provide progenitor cells that can differentiate into specialized mesenchymal cells.
Identifier: GO:0072497
Parent terms: is a stem cell differentiation
